Organism: Canis lupus familiaris
Source: miRDB v6.0
Method: targets predicted by MirTarget, scored from 50 to 100; a score above 80 is most likely real

Predicted targets, score 80 to 90 (119):
LIAT1, CEP170, SEC24A, DIXDC1, CLDN1, MCF2L, KLF11, CAV3, SLC1A1, GRM5, PTHLH, SACM1L, DNAJC6, PTPRG, NOL4, PAFAH1B1, ARHGAP26, CBLL1, GATA3, CALCRL, OBI1, MBNL1, H1-6, ADAMTS17, TMTC4,
AOX2, ISOC1, TP53INP1, SNAP91, SEMA6D, SMOC1, MAP3K13, SCN1A, CSPP1, OTUD4, ETFBKMT, BBX, HOMER1, CNTNAP2, VKORC1L1, RNF111, HYCC2, NEK7, CHIC1, ATP2B2, KIF2A, CNTN3, SEL1L3, ABTB2, LMBRD2,
HOATZ, TRIB1, UBA2, BCL10, E2F8, HIPK3, SS18, PIK3C2A, PPTC7, PANK1, MFSD6, SON, PIK3R4, NPTX1, APPBP2, LOC480491, CREBRF, ENY2, RABGGTB, HAT1, CADM2, ARHGAP5, SCAMP1, ARPP21, LOC102156503,
AXIN2, CDYL, TSPAN8, ZC3H12A, GBE1, GLMN, SLC4A10, PCDH18, PHF3, IPO8, NRP2, CAV2, PTCH1, MYO1E, AGMAT, ELOVL7, CLNK, ATP2B1, HNRNPU, MYO3B, POFUT4, RASEF, GSDME, MOXD1, FAM168A,
MAP3K2, DST, SLC23A2, GABBR2, PATL1, TBL1XR1, CDK8, DMD, SEMA6A, VPS4B, ABCA1, ADGRG6, IFIH1, CDH20, TNFSF11, ATXN1, MED14, KLHL5, NDNF

Predicted targets, score 90 to 100 (107):
- ABHD5 (abhydrolase domain containing 5, lysophosphatidic acid acyltransferase)
- ACBD5 (acyl-CoA binding domain containing 5)
- ADAMTS5 (ADAM metallopeptidase with thrombospondin type 1 motif 5)
- ALDH1A3 (aldehyde dehydrogenase 1 family member A3)
- ANGPTL3 (angiopoietin like 3)
- ANKRD28 (ankyrin repeat domain 28)
- AP1G1 (adaptor related protein complex 1 subunit gamma 1)
- ARID1A (AT-rich interaction domain 1A)
- ATP1B1 (ATPase Na+/K+ transporting subunit beta 1)
- ATP5MC2 (ATP synthase membrane subunit c locus 2)
- BACH2 (BTB domain and CNC homolog 2)
- BRPF1 (bromodomain and PHD finger containing 1)
- BTAF1 (B-TFIID TATA-box binding protein associated factor 1)
- CCDC175 (coiled-coil domain containing 175)
- CCNG2 (cyclin G2)
- CCNT2 (cyclin T2)
- CDV3 (CDV3 homolog)
- CNOT6 (CCR4-NOT transcription complex subunit 6)
- CUL2 (cullin 2)
- DCBLD2 (discoidin, CUB and LCCL domain containing 2)
- DNAJC12 (DnaJ heat shock protein family (Hsp40) member C12)
- DRC11 (dynein regulatory complex subunit 11)
- ELP3 (elongator acetyltransferase complex subunit 3)
- ETS1 (ETS proto-oncogene 1, transcription factor)
- FAM174A (family with sequence similarity 174 member A)
- FAM76B (family with sequence similarity 76 member B)
- FBN2 (fibrillin 2)
- FBXL3 (F-box and leucine rich repeat protein 3)
- FBXW11 (F-box and WD repeat domain containing 11)
- FNDC3A (fibronectin type III domain containing 3A)
- GNA13 (G protein subunit alpha 13)
- GOLGA7 (golgin A7)
- GPATCH2 (G-patch domain containing 2)
- GRID2 (glutamate ionotropic receptor delta type subunit 2)
- HDHD2 (haloacid dehalogenase like hydrolase domain containing 2)
- HERPUD1 (homocysteine inducible ER protein with ubiquitin like domain 1)
- IL12RB2 (interleukin 12 receptor subunit beta 2)
- IMPACT (impact RWD domain protein)
- INSYN2A (inhibitory synaptic factor 2A)
- IRS1 (insulin receptor substrate 1)
- ITPR1 (inositol 1,4,5-trisphosphate receptor type 1)
- KIAA1217 (KIAA1217)
- LSM14A (LSM14A mRNA processing body assembly factor)
- MAP3K4 (mitogen-activated protein kinase kinase kinase 4)
- MAPK6 (mitogen-activated protein kinase 6)
- MGAT4A (alpha-1,3-mannosyl-glycoprotein 4-beta-N-acetylglucosaminyltransferase A)
- MMP12 (matrix metallopeptidase 12)
- MORC3 (MORC family CW-type zinc finger 3)
- MRTFB (myocardin related transcription factor B)
- MTHFD2 (methylenetetrahydrofolate dehydrogenase (NADP+ dependent) 2, methenyltetrahydrofolate cyclohydrolase)
- MYBL1 (MYB proto-oncogene like 1)
- NFE2L2 (NFE2 like bZIP transcription factor 2)
- NPR1 (natriuretic peptide receptor 1)
- NR2F2 (nuclear receptor subfamily 2 group F member 2)
- PDE4D (phosphodiesterase 4D)
- PDK4 (pyruvate dehydrogenase kinase 4)
- PEX12 (peroxisomal biogenesis factor 12)
- PIKFYVE (phosphoinositide kinase, FYVE-type zinc finger containing)
- PNRC1 (proline rich nuclear receptor coactivator 1)
- PPP1R1C (protein phosphatase 1 regulatory inhibitor subunit 1C)
- PPP3R1 (protein phosphatase 3 regulatory subunit B, alpha)
- PRRX1 (paired related homeobox 1)
- PTPN9 (protein tyrosine phosphatase non-receptor type 9)
- PTS (6-pyruvoyltetrahydropterin synthase)
- PURA (purine rich element binding protein A)
- RARB (retinoic acid receptor beta)
- RFX7 (regulatory factor X7)
- RIN2 (Ras and Rab interactor 2)
- RNF125 (ring finger protein 125)
- RO60 (Ro60, Y RNA binding protein)
- ROCK1 (Rho associated coiled-coil containing protein kinase 1)
- SAP30L (SAP30 like)
- SEC22A (SEC22 homolog A, vesicle trafficking protein)
- SELENOT (selenoprotein T)
- SINHCAF (SIN3-HDAC complex associated factor)
- SLC12A2 (solute carrier family 12 member 2)
- SMAD9 (SMAD family member 9)
- SORCS3 (sortilin related VPS10 domain containing receptor 3)
- STARD8 (StAR related lipid transfer domain containing 8)
- STC1 (stanniocalcin 1)
- SUCLG2 (succinate-CoA ligase GDP-forming subunit beta)
- TBX18 (T-box transcription factor 18)
- TET2 (tet methylcytosine dioxygenase 2)
- TFAP4 (transcription factor AP-4)
- THAP1 (THAP domain containing 1)
- THSD4 (thrombospondin type 1 domain containing 4)
- THSD7A (thrombospondin type 1 domain containing 7A)
- TM9SF3 (transmembrane 9 superfamily member 3)
- TMTC3 (transmembrane O-mannosyltransferase targeting cadherins 3)
- TRIM44 (tripartite motif containing 44)
- TRMT10C (tRNA methyltransferase 10C, mitochondrial RNase P subunit)
- UBE2D1 (ubiquitin conjugating enzyme E2 D1)
- UBE2D2 (ubiquitin conjugating enzyme E2 D2)
- UBE2D3 (ubiquitin conjugating enzyme E2 D3)
- UBE2V1 (ubiquitin conjugating enzyme E2 V1)
- UCHL3 (ubiquitin C-terminal hydrolase L3)
- USP42 (ubiquitin specific peptidase 42)
- WIF1 (WNT inhibitory factor 1)
- ZBTB18 (zinc finger and BTB domain containing 18)
- ZC3H12C (zinc finger CCCH-type containing 12C)
- ZC3H6 (zinc finger CCCH-type containing 6)
- ZEB1 (zinc finger E-box binding homeobox 1)
- ZFP36L2 (ZFP36 ring finger protein like 2)
- ZNF148 (zinc finger protein 148)
- ZNF22 (zinc finger protein 22)
- ZNF367 (zinc finger protein 367)
- ZNF662 (zinc finger protein 662)

Transcript models since retired from RefSeq, score 80 or more (385):
XM_005617917, XM_014111742, XM_014110418, XM_861130, XM_014111349, XM_005633311, XM_540737, XM_005635430, XM_005628338, XM_005634672, XM_005621996, XM_005622916, XM_014115237, XM_003433639, XM_014110877, XM_005638026, XM_014111638, XM_005623558, XM_005615929, XM_014120795, XM_014111347, XM_005634577, XM_005638688, XM_014113012, XM_014108895,
XM_005634213, XM_005639051, XM_005621312, XM_003435186, XM_014109217, XM_005622942, XM_014108309, XM_014106646, XM_536048, XM_014110376, XM_005627014, XM_005615394, XM_014111342, XM_014106464, XM_535990, XM_005617746, XM_014115515, XM_005619569, XM_014120759, XM_005640594, XM_014115834, XM_014106775, XM_535498, XM_005617273, XM_005641038,
XM_536091, XM_014107363, XM_005637010, XM_014118089, XM_005632159, XM_014113785, XM_005621310, XM_014110982, XM_005616980, XM_005641620, XM_535270, XM_014106462, XM_005640792, XM_014121861, XM_005634583, XM_003435528, XM_014113011, XM_005624150, XM_005641032, XM_005634586, XM_014110050, XM_014111744, XM_005619811, XM_005618733, XM_014115243,
XM_014110988, XM_005641029, XM_545071, XM_014122020, XM_005639797, XM_536209, XM_014109314, XM_005640794, XM_014121728, XM_005634585, XM_014122479, XM_005618628, XM_014118915, XM_005638464, XM_005641204, XM_005633526, XM_005625690, XM_003640247, XM_005633529, XM_005625693, XM_014111039, XM_014117248, XM_014122621, XM_014117695, XM_014110767,
XM_014115939, XM_014121985, XM_845560, XM_014120231, XM_014109213, XM_545692, XM_005641030, XM_014114610, XM_005634725, XM_014118836, XM_005638872, XM_005619858, XM_005630115, XM_014110716, XM_005638463, XM_014118155, XM_014115238, XM_014109215, XM_014110881, XM_014111386, XM_005626285, XM_014110557, XM_014106943, XM_546261, XM_014116944,
XM_014110312, XM_014121984, XM_005639941, XM_005628956, XM_014115995, XM_548376, XM_005634320, XM_848169, XM_014121754, XM_005633525, XM_005634214, XM_014121374, XM_014118017, XM_014110375, XM_005628959, XM_014119796, XM_005622630, XM_005622510, XM_014106463, XM_005618318, XM_547295, XM_005621998, XM_005622836, XM_014118019, XM_543764,
XM_005639946, XM_545140, XM_005641037, XM_005634121, XM_014121742, XM_547497, XM_005634584, XM_014112488, XM_014118016, XM_005619795, XM_014108248, XM_005625034, XM_005638465, XM_014109395, XM_014121757, XM_005625694, XM_014115413, XM_536371, XM_014112835, XM_014122747, XM_005634579, XM_005628793, XM_005634318, XM_005639053, XM_003433553,
XM_014110564, XM_014111218, XM_014110563, XM_014106831, XM_005619528, XM_005639054, XM_005639796, XM_014114659, XM_532271, XM_005635434, XM_014110768, XM_014106703, XM_005627015, XM_014122749, XM_014121543, XM_014108337, XM_014118086, XM_005630146, XM_014116885, XM_005634723, XM_014111346, XM_857973, XM_014116884, XM_005628337, XM_014110981,
XM_014106830, XM_545567, XM_014120800, XM_014106494, XM_005627504, XM_014110482, XM_005634319, XM_005632163, XM_014110766, XM_014109369, XM_014110770, XM_005621118, XM_005638460, XM_005639052, XM_005621999, XM_014109043, XM_014113707, XM_851681, XM_014115178, XM_014107362, XM_014110984, XM_847581, XM_014106784, XM_014107365, XM_014110382,
XM_014115414, XM_014110769, XM_005621311, XM_014111343, XM_005638382, XM_005623314, XM_005633380, XM_014112917, XM_005634670, XM_014118087, XM_014106735, XM_005638157, XM_005641621, XM_005615462, XM_014111639, XM_005638462, XM_005633310, XM_005617539, XM_014108583, XM_537487, XM_005636681, XM_014114868, XM_014111041, XM_014113280, XM_014109054,
XM_014118082, XM_014122755, XM_005639587, XM_014118084, XM_005619810, XM_014114131, XM_005639049, XM_005617275, XM_005622509, XM_543131, XM_005634671, XM_005617256, XM_014117881, XM_014110989, XM_014111745, XM_540396, XM_005617424, XM_005634581, XM_014114417, XM_014112654, XM_005618223, XM_005629310, XM_014121740, XM_014106605, XM_014113291,
XM_014107364, XM_014115492, XM_014120778, XM_005628244, XM_014114609, XM_014119578, XM_014106642, XM_014108711, XM_005637003, XM_005621117, XM_005619809, XM_005630993, XM_005628957, XM_005630992, XM_005635429, XM_859032, XM_005616760, XM_014109582, XM_014111216, XM_014110691, XM_005640795, XM_014120400, XM_005624991, XM_005635637, XM_005617274,
XM_005616979, XM_014118154, XM_014108951, XM_014115239, XM_014114611, XM_005640935, XM_005626260, XM_005619529, XM_005629416, XM_014110713, XM_005628242, XM_014107559, XM_014110985, XM_014114867, XM_014110986, XM_537580, XM_014117448, XM_014118895, XM_014108094, XM_005641206, XM_014109886, XM_014120088, XM_005634582, XM_005625691, XM_014113656,
XM_014110983, XM_005634726, XM_005615822, XM_547456, XM_003433264, XM_014110231, XM_005625132, XM_005633974, XM_005641438, XM_014108247, XM_014108250, XM_014121726, XM_005635435, XM_014110567, XM_014111217, XM_014121733, XM_005632250, XM_014110987, XM_014106824, XM_014111637, XM_014112382, XM_014121377, XM_005641435, XM_014108249, XM_543225,
XM_005619530, XM_005615393, XM_014108897, XM_014110692, XM_003432745, XM_014110380, XM_546652, XM_014110566, XM_005628960, XM_014108778, XM_014114658, XM_014106444, XM_005621010, XM_014106594, XM_005633528, XM_014115244, XM_014106546, XM_014106773, XM_014110777, XM_014118018, XM_014112919, XM_014111743, XM_014106774, XM_014106766, XM_544664,
XM_005628243, XM_014111344, XM_014122746, XM_005622943, XM_005619778, XM_844339, XM_844277, XM_005641207, XM_014112918, XM_005632162

microRNA: cfa-miR-144
